negative regulation of organ growth
Sus scrofa, Gene Ontology annotations

Any process that stops, prevents, or reduces the frequency, rate or extent of growth of an organ of an organism.

Identifier: GO:0046621
Parent terms: is a regulation of organ growth; is a negative regulation of developmental growth; is a negative regulation of multicellular organismal process
Regulates: negatively regulates organ growth
Child terms with annotated genes: negative regulation of heart growth (3)
Aspect: biological process
Evidence codes: IBA biological aspect of ancestor; IEA electronic annotation

Genes annotated directly (3):
- WWC2 (WW and C2 domain containing 2): involved in, IEA
- WWC1 (WW and C2 domain containing 1): involved in, IBA; IEA
- WWC3 (WWC family member 3): involved in, IBA; IEA

Further genes annotated to more specific terms (3):
- GSK3A (glycogen synthase kinase 3 alpha)
- RBP4 (retinol binding protein 4)
- TBX5 (T-box transcription factor 5)
